anterior lateral line development
Danio rerio, Gene Ontology annotations

The process whose specific outcome is the progression of the anterior lateral line over time, from its formation to the mature structure. The anterior lateral line consists of small sensory patches (neuromasts) located superficially on the skin or just under the skin in fluid-filled canals on the head of all fishes and most amphibians. The anterior lateral line develops from cranial ectodermal placodes situated between the eye and ear.

Identifier: GO:0048899
Synonyms: anterior LL development
Parent terms: is a lateral line development; part of anterior lateral line system development
Child terms with annotated genes: anterior lateral line neuromast development (2)
Aspect: biological process
Evidence codes: IMP mutant phenotype

Genes annotated directly (5):
- abhd12 (abhydrolase domain containing 12, lysophospholipase): acts upstream of or within, IMP PMID:27890673
- adarb1a (adenosine deaminase RNA specific B1a): acts upstream of or within, IMP PMID:24818983
- gria2a (glutamate ionotropic receptor AMPA type subunit 2a): acts upstream of or within, IMP PMID:24818983
- mib1 (MIB E3 ubiquitin protein ligase 1): acts upstream of or within, IMP PMID:9007241
- pcsk5a (proprotein convertase subtilisin/kexin type 5a): acts upstream of or within, IMP PMID:20882679

Further genes annotated to more specific terms (2):
s1pr2 lrp5
